female gamete generation
Homo sapiens, miEAA, miRPathDB GO Biological process mature

microRNAs (6):
hsa-miR-92a-1-5p, hsa-miR-708-5p, hsa-miR-155-5p, hsa-miR-126-3p, hsa-miR-99a-5p, hsa-miR-96-5p
